GO term: luminal surveillance complex
Species: Macaca mulatta
Database: Gene Ontology annotations
Description: A multiprotein complex that recognizes ERAD-luminal misfolded substrates and brings them to the ubiquitination/extraction machinery. In yeast, this complex consists of Yos9p, Kar2p and Hrd3p proteins.
Identifier: GO:0034099
Parent terms: is a endoplasmic reticulum protein-containing complex; part of endoplasmic reticulum lumen
Aspect: cellular component
Evidence codes: IEA electronic annotation

Genes annotated directly (3):
- ERLEC1 (endoplasmic reticulum lectin 1): part of, IEA
- SEL1L (SEL1L adaptor subunit of ERAD E3 ubiquitin ligase): part of, IEA
- SYVN1 (synoviolin 1): part of, IEA
